Set: MP_AVERSION_TO_ADDICTIVE_SUBSTANCE
Species: Mus musculus
Database: MSigDB 2026.2.Mm, Mammalian Phenotype Ontology
Description: purposeful avoidance of an addictive substance due to dislike
Exact source: MP:0002554

Members (7):
Cacna1b Ccl2 Ccl3 Ccr2 Drd2 Mpdz Npy2r
